negative regulation of cholesterol import (GO:0060621)
Homo sapiens, miEAA, GO Annotations indirect mature

microRNAs (39):
hsa-miR-10a-5p, hsa-miR-3190-5p, hsa-miR-4696, hsa-miR-769-5p, hsa-miR-339-5p, hsa-miR-6512-3p, hsa-miR-6895-3p, hsa-miR-3613-3p, hsa-miR-4486, hsa-miR-548s, hsa-miR-4684-5p, hsa-miR-508-5p, hsa-miR-6818-3p, hsa-miR-3672, hsa-miR-766-3p, hsa-miR-6720-5p, hsa-miR-548c-3p, hsa-miR-939-3p, hsa-miR-4786-5p, hsa-miR-3926, hsa-miR-5699-3p, hsa-miR-34a-3p, hsa-miR-4432, hsa-miR-7703, hsa-miR-4649-5p,
hsa-miR-451b, hsa-miR-6864-3p, hsa-miR-6729-5p, hsa-miR-5583-3p, hsa-miR-661, hsa-miR-6732-3p, hsa-miR-4252, hsa-miR-4271, hsa-miR-4793-3p, hsa-miR-10b-5p, hsa-miR-4421, hsa-miR-6849-3p, hsa-miR-4267, hsa-miR-593-3p
